Disease: hereditary angioedema
Species: Danio rerio
Database: Alliance of Genome Resources disease annotations
Description: An angioedema that is characterized by recurrent episodes of severe swelling of the skin and mucous membranes.
Identifier: DOID:14735
Synonyms: HAE; HANE; hereditary angioedemas; hereditary angioneurotic edema; hereditary angioneurotic edemas
Parent terms: is a autosomal dominant disease; is a angioedema
Child terms with annotated genes: hereditary angioedema 1 (1)
Evidence codes: IEA electronic annotation

Associated genes (10):
- kng1 (kininogen 1): implicated via orthology, IEA based on KNG1 (Hsa)
- plg (plasminogen): implicated via orthology, IEA based on PLG (Hsa)
- f7i (coagulation factor VIIi): marker via orthology, IEA based on F7 (Hsa)
- myof (myoferlin): implicated via orthology, IEA based on MYOF (Hsa)
- si:dkey-121b10.7 (si:dkey-121b10.7): implicated via orthology, IEA based on HS3ST6 (Hsa)
- myofl (myoferlin like): implicated via orthology, IEA based on MYOF (Hsa)
- f7 (coagulation factor VII): marker via orthology, IEA based on F7 (Hsa)
- serping1 (serpin peptidase inhibitor, clade G (C1 inhibitor), member 1): marker via orthology, IEA based on SERPING1 (Hsa)
- angpt1 (angiopoietin 1): implicated via orthology, IEA based on ANGPT1 (Hsa)
- f2 (coagulation factor II, thrombin): marker via orthology, IEA based on F2 (Hsa)
